Organism: Canis lupus familiaris
Source: Gene Ontology annotations
Aspect: molecular function
Evidence codes: IBA biological aspect of ancestor; IEA electronic annotation; IPI physical interaction

Genes annotated directly (6):
- ANK1 (ankyrin 1): enables, IBA
- ANK3 (ankyrin 3): enables, IBA
- CBARP (CACN subunit beta associated regulatory protein): enables, IEA; IBA
- NRROS (negative regulator of reactive oxygen species): enables, IBA
- RYR2 (ryanodine receptor 2): enables, IPI with UniProtKB:P22002 PMID:11576544
- TRDN (triadin): enables, IPI with UniProtKB:A0A8I3MT21 PMID:9287354

Genes annotated directly: enables, IEA (62):
A0A8I3MQN7, ABCC8, ACTN2, ACTN3, AKAP6, AP2M1, BAG2, CABP4, CDH5, CHERP, CTNNB1, DIAPH1, DLG1, DPP10, FHL1, FKBP1B, HOMER1, HRC, HTT, ID2, ITPR2, KCNAB1, KCNAB2, KCNB1, KCNC1,
KCNG4, KCNIP1, KCNIP2, KCNJ11, KCNQ1, LRRC38, LRRK2, MASTL, MTOR, NEDD4, NEDD4L, OXSR1, PACS1, PACS2, PGK1, PHPT1, PKD2, PKD2L1, PLN, RANGRF, REM1, RIMS1, RIMS2, RIMS3, RIMS4,
SCN10A, SCN1B, SCN5A, SCN7A, SMIM43, SNTA1, STAC, STK39, TMEM74, TSPAN18, TSPO, USP10

Genes annotated directly: enables, IBA; IEA (21):
- LRRC26 (leucine rich repeat containing 26)
- SCN3B (sodium voltage-gated channel beta subunit 3)
- CAV3 (caveolin 3)
- LRRC55 (leucine rich repeat containing 55)
- RNF207 (ring finger protein 207)
- KCNE5 (potassium voltage-gated channel subfamily E regulatory subunit 5)
- A0A8I3P4I4
- CAV1 (caveolin 1)
- A0A8I3QXU3
- KCNE3 (potassium voltage-gated channel subfamily E regulatory subunit 3)
- HERPUD1 (homocysteine inducible ER protein with ubiquitin like domain 1)
- KCNAB3 (potassium voltage-gated channel subfamily A regulatory beta subunit 3)
- GOPC (golgi associated PDZ and coiled-coil motif containing)
- PIRT (phosphoinositide interacting regulator of transient receptor potential channels)
- KCNE2 (potassium voltage-gated channel subfamily E regulatory subunit 2)
- TCAF2 (TRPM8 channel associated factor 2)
- TCAF1 (TRPM8 channel associated factor 1)
- LRRC52 (leucine rich repeat containing 52)
- LOC119867319 (protein S100-A10-like)
- A0A8I3PYI8
- S100A10 (S100 calcium binding protein A10)

GO term: transmembrane transporter binding
Binding to a transmembrane transporter, a protein or protein complex that enables the transfer of a substance, usually a specific substance or a group of related substances, from one side of a membrane to the other.
Identifier: GO:0044325
Parent terms: is a protein binding
